Organism: Homo sapiens
Source: Enrichr library Rare Diseases AutoRIF Gene Lists
Set type: genes associated with a disease
Resource: https://amp.pharm.mssm.edu/geneshot/

Genes (125):
ABCA1 ABCA12 ABCA3 ABCA4 ABCB4 ABCC1 ABCF2 ABCG1 ABCG5 ABCG8 ABHD5 ALDH3A2 ALOX12 ALOX12B ALOXE3 APOA1 ARC ARNT ATG12 ATG7 BAX CAPN1 CAPS CAPS2 CAST
CBS CCL20 CD4 CD68 CDSN CERS3 CHUK CLDN1 COL7A1 CST6 CXCL1 CYP1B1 CYP26A1 CYP4F2 CYP4F22 CYP4F8 CYP4V2 DEFB4A DGAT2 DSC1 DSC3 DSG1 DSG3 EBP ELOVL1
ELOVL3 ELOVL4 ERCC5 FERMT1 FLG GAL GJB2 GPI GRHL3 HSPB1 ICAM1 ICOS IGF1 IGFBP3 IKBKB IKBKE IL17C IL17F IL1A IL36G IL37 IL4R IL5 ITCH KLF4
KLK5 KLK7 KRT1 KRT10 KRT14 KRT2 KRT4 KYNU LIPN LORICRIN LOX MAP1LC3A MARCO MYOC NIPAL4 NTF4 NTS OASL PALM PAPPA PI3 PIGG PLCB3 PLIN2 PNPLA1
PNPLA2 POLE PPHLN1 PPOX PRKN PTH RELA SDR9C7 SGPL1 SLC27A4 SMPD1 SNAP29 SP1 SPINK5 SQSTM1 SRI STS SULT2B1 TG TGM1 TJP1 TNF VNN3P VPS33B WDR36

Gene set: Ichthyosis lamellar 1
